Organism: Homo sapiens
Source: ChEA3 tissue library, ovary
Content: genes co-expressed with the factor in samples of this tissue

Co-expressed genes (300):
RPL30P4, HNRNPA1P19, RPS6P16, PDCD5P2, RPS15AP38, HMGB1P31, MCRIP2P1, PCDH8P1, RP11-319C21.1, SSMEM1, GAPDHP67, AC024937.2, KB-226F1.4, CDX2, RP11-680G24.1, RP11-701B6.1, RP11-68D16.1, GLYATL3, RP11-123C5.5, ATG4AP1, OR7D1P, AP000275.64, PRMT5P1, RP11-230C9.1, DEFA6,
DAMA-236L13.19, CHCHD2P5, RP11-43A1.1, RP11-432I13.5, RP11-160N1.11, RP11-626A5.2, RP4-682E18.1, ALG3P1, MTND4P11, AC006539.2, RP11-535N6.2, RP11-169D4.3, RP11-116B19.2, AIFM1P1, RP11-383G10.3, TMEM238L, CH17-248H7.3, RP11-111F5.6, RP11-807E13.2, HMGB1P12, AC004938.5, PCOTH, RP11-83M16.1, RPL7P26, SFTPC,
TRIM60P17, AC004837.3, ZNF971P, APOOP4, GAPDHP42, CYCSP38, AC004004.2, APOBEC1, LY6G6D, RP5-1061H20.3, RPL37P1, PHGR1, RP11-1099M24.8, RPS15AP24, AC005077.5, USP9YP4, NACAP5, RPL21P121, RP1-128O3.5, RPS12P18, AC074121.4, SUMO2P3, RP1-138B7.4, RP11-504G3.4, OLFM4,
RFKP2, PRH1, RPL7AP65, INSL3, KRT18P46, KRT8P36, RP11-368M16.7, EPS8L3, RP11-416L21.1, UBE2V2P2, PHB1P14, OR7D4, DUX4L4, EIF4E2P2, RP11-156F23.2, RPL21P103, MYO1A, EIF4A2P4, RP11-405A12.1, AC009965.1, RP13-580B18.1, HSPE1P6, PEBP1P2, NACAP6, RP11-378J18.6,
CMB9-14B22.1, PARP4P3, GPA33, OR5AN1, RP11-552E4.3, RP11-546B8.5, FAM3D, DDC, TXNP4, RP11-681N23.1, RP11-26H16.1, RP11-726G23.12, RP11-366L18.1, DUX4L28, RSL24D1P4, ATF4P4, RP1-49C23.1, RP11-719K4.3, SFTPA1, HMGB1P9, AB019441.29, RP11-734J24.1, RPL7P45, AC005019.2, LGALS4,
CTC-505O3.1, RPL12P36, TPT1P14, RP1-177A13.1, RPL13AP23, KRT18P48, RP5-878I13.1, RP11-445N18.3, HSPE1P2, MTCO1P42, ARL6IP1P3, DPEP1, RP11-84H6.1, C8orf74, KRT18P49, RP1-273G13.2, CTD-2290P7.1, AC018463.5, RP11-433O3.1, RP11-73B2.6, CYP2S1, RPS6P22, SPDYE17, RP11-151F5.2, RP11-321A17.3,
UQCRBP1, RP11-1212A22.7, STX19, RP11-366M4.1, CCT5P1, ARPC3P5, MBLAC1, RP11-200A13.2, PPIAP33, EEF1A1P21, CTD-2515H24.1, CATSPERQ, RP11-164A6.1, RP11-400K9.1, RP11-407P18.1, RP11-112N19.2, RP11-27M5.1, RP11-522B15.6, GMCL2, AC013262.1, RPL21P116, AC104634.3, KRT18P66, PPIAP6, RPS4XP11,
RPS20P2, PPIAP11, NPIPB7, EEF1E1-BLOC1S5, RPL23AP18, RPL23AP15, RP11-219G10.1, RP11-254G11.1, PFN1P11, RP11-385J1.3, CH17-39B16.1, PABPC5, CTD-2224J9.8, RP11-336N8.3, AC097711.1, RP11-30K9.1, HNRNPA1P26, RP11-216M21.9, RP11-240E2.2, RP11-203F10.6, LY6G6F, AC007041.2, CLRN3, RP11-436H11.1, SMIM24,
RP11-603K19.1, CES2, RP11-301G23.1, AHCYP4, RPL23AP78, RP11-137J7.3, PPIAP19, AC021016.7, AC068533.7, RPL3P10, RP1-7G5.5, HNRNPCP4, C1orf53, FAM238B, RPL27AP, RPL30P14, AP000347.4, VTI1BP2, PLEKHA3P1, RPL30P7, RPS4XP7, PSMD4P1, GPR15LG, RP11-662B19.1, RP1-303A1.1,
RP11-16F15.2, CDCA7, RP11-255M6.1, CTD-2183H9.3, AC009362.2, IGHVII-28-2, GSS, VTI1BP1, AP000281.1, RP11-466F5.4, KRT18P11, GPR32, CTD-2267D19.4, C11orf40, H3P44, PHF24, RPL21P11, RPS12P23, KRT18P40, RP11-348H3.2, CXorf66, PRSS3, AC079922.2, APOOP5, PRH1-PRR4,
MEP1A, KRT18P45, RP11-57C19.2, RP11-317B17.3, ARHGDIG, RPL26P37, RPL19P21, TPT1P1, GAPDHP59, RP1-159M24.1, RPL13P2, CTD-2244C20.1, KRT18P19, DUXA, VDAC1P7, EEF1B2P6, AC091633.2, XXBAC-B444P24.10, CTD-2538A21.1, CTB-47B8.1, AADACL3, RP11-435F17.1, RP11-329A14.1, RP11-429P3.2, PIWIL1,
HMGCS2, PSPHP1, VN1R2, RPL12P27, BANF1P2, SLC18A2, RP11-12D5.5, CAMKMT, AC009245.3, RP3-507I15.1, RP11-64D22.1, PPIAP3, PPIAP16, THAP10, TFF3, KRT18P1, CTD-2561J22.2, BTNL10P, PAICSP1, PBOV1, RP11-397E7.1, RP11-173A6.2, GNL2P1, KRT18P3, TCP1P1

Transcription factor: MESP2 (mesoderm posterior bHLH transcription factor 2)
